# phosphorelay response regulator activity

Organism: Candida albicans SC5314
Source: Gene Ontology annotations
Aspect: molecular function
Evidence codes: IBA biological aspect of ancestor; IMP mutant phenotype; ISA sequence alignment; ISS sequence or structural similarity

Responds to a phosphorelay sensor to initiate a change in cell state or activity. The activity of the response regulator is regulated by transfer of a phosphate from a histidine residue in the sensor, to an aspartate residue in the response regulator. Many but not all response regulators act as transcriptional regulators to elicit a response.

Genes annotated directly (4):
- SSK1 (mitogen-activated protein kinase kinase kinase): enables, IMP PMID:14555484; ISS PMID:10487927
- NIK1 (Nik1p): enables, ISS PMID:9618540
- SKN7 (kinase-regulated stress-responsive transcription factor): enables, ISS PMID:10923027
- SRR1 (Srr1p): enables, IMP PMID:23584995; ISA PMID:21841121; IBA

Identifier: GO:0000156
Parent terms: is a molecular transducer activity
